Organism: Arabidopsis thaliana
Source: Gene Ontology annotations
Aspect: molecular function
Evidence codes: IBA biological aspect of ancestor; IDA direct assay; IEA electronic annotation

Genes annotated directly (2):
- ATS1: enables, IDA PMID:7678766; IEA; IBA
- GPAT9: enables, IDA PMID:26586834; IDA PMID:27325892; IEA

Genes annotated directly: enables, IEA (6):
GPAT1, GPAT2, GPAT3, GPAT5, GPAT7, GPAT8

GO term: glycerol-3-phosphate O-acyltransferase activity
Catalysis of the reaction: an acyl-CoA + sn-glycerol 3-phosphate = a 1-acyl-sn-glycero-3-phosphate + CoA.
Identifier: GO:0004366
Parent terms: is a acyltransferase activity, transferring groups other than amino-acyl groups
